Organism: Caenorhabditis elegans
Source: Alliance of Genome Resources disease annotations
Evidence codes: IEA electronic annotation

Associated genes (1):
- fezf-1 (C2H2-type domain-containing protein): implicated via orthology, IEA based on FEZF1 (Hsa)

Disease: hypogonadotropic hypogonadism 22 with or without anosmia
A hypogonadotropic hypogonadism that has material basis in homozygous mutation in the FEZF1 gene on chromosome 7q31.
Identifier: DOID:0090081
Synonyms: FEZF1-RELATED CONDITION; HH22
Parent terms: is a autosomal recessive disease; is a hypogonadotropic hypogonadism; is a Olfaction Disorders
